Organism: Xenopus tropicalis
Source: Gene Ontology annotations
Aspect: cellular component
Evidence codes: IBA biological aspect of ancestor; IEA electronic annotation

Genes annotated directly (3):
- trmt6: part of, IEA; IBA
- trmt61b: part of, IEA; IBA
- trmt61a: part of, IEA; IBA

GO term: tRNA (m1A) methyltransferase complex
A protein complex involved in the catalysis of the formation of the modified nucleotide 1-methyladenosine (m1A) in tRNA. In yeast, it is a heterotetramer of two subunits, Gcd10p and Gcd14p, while in bacteria and archaea it is a homotetramer.
Identifier: GO:0031515
Parent terms: is a tRNA methyltransferase complex
